# Papillary transitional cell neoplasm of low malignant potential

Organism: Homo sapiens
Source: DisGeNET, all sources
Class: Neoplastic Process

Score below 0.1, mostly text-mined (7):
BRINP1, FGFR3, HRAS, TP53, HTATIP2, CCAR2, LOC110806263

UMLS: C1266010
